Organism: Dictyostelium discoideum
Source: Gene Ontology annotations
Aspect: molecular function
Evidence codes: IBA biological aspect of ancestor; IEA electronic annotation

Genes annotated directly (4):
- aifB (hypothetical protein): enables, IBA
- aifC (hypothetical protein): enables, IBA
- aifD (hypothetical protein): enables, IBA
- etfdh (electron transfer flavoprotein-ubiquinone oxidoreductase): enables, IEA; IBA

GO term: electron-transferring-flavoprotein dehydrogenase activity
Catalysis of the reaction: a ubiquinone + reduced [electron-transfer flavoprotein] = a ubiquinol + H+ + oxidized [electron-transfer flavoprotein].
Identifier: GO:0004174
Parent terms: is a electron transfer activity; is a oxidoreductase activity, acting on the CH-NH group of donors, quinone or similar compound as acceptor
